# TG(22:1(13Z)/22:2(13Z,16Z)/20:3n6)

Organism: Homo sapiens
Source: Harmonizome dataset HMDB Metabolites of Enzymes
Set type: metabolite
Association: protein-metabolite associations by manual literature curation
Measurement: association by literature curation

Genes (34):
SLC27A1, CETP, PNLIPRP2, APOC3, APOA1, APOA5, CPT1B, CPT1A, LIPF, LIPA, PLB1, PNLIP, PNLIPRP1, DGAT1, P4HB, APOB, APOA4, MOGAT2, PNPLA4, MOGAT1, CEL, PNPLA3, APOE, LPL, MTTP,
MGLL, LIPE, DGAT2, CPT2, LIPC, MOGAT3, CES1, LIPG, CD36

Link: http://www.hmdb.ca/metabolites/HMDB51753
